Organism: Homo sapiens
Source: GeneSigDB
Tissue: Lung
Study organism: Human
Platform: Agilent_HumanGenome
Source paper: PMID 17699800, Table11

Genes (54):
HDAC2 MAEA HOXA3 NR4A2 MYC EGR4 PDIA4 KLF6 EGR3 ETS2 XBP1 CUL1 BHLHE40 PHLDA2 JUNB FOSL1 ATF3 TFB1M DDIT3 LUC7L3 SUPT16H IER3 TCF3 HSPA5 FOSB
GADD45A FOS RELB GDF15 MORF4 BTG2 PDCD6 HERPUD1 KLF2 INHBA CREB5 EGR1 BIRC3 MCL1 FOSL2 FOXQ1 PHLDA1 HSP90B1 MORF4L1 KLF10 RXRA GADD45B TFB2M GTF2E2 VCP
CNOT7 NR4A1 JUN HDAC1

Signature: Lung_Joo07_54genes
Table 1. A partial list of genes induced and repressed in H460 cells after FOH treatment
